Organism: Homo sapiens
Source: ChEA3 tissue library, circulatory
Content: genes co-expressed with the factor in samples of this tissue

Co-expressed genes (300):
HDLBP ZSCAN20 IFT70A NBAS SEC23A ZFYVE9 COPA TP53BP1 ANKRD27 GOLGA3 AL109923.1 ZNF343 TBL2 ALDH18A1 DENND5A ALKBH5 PARD3 FBXW11 RPS6KC1 DHX32 IARS1 GPRASP2 COPG1 ZNF805 TRIM32
ATRN POLR3D PCDHGB4 SLC9D1 TRIM17 IFT172 FAN1 DDB1 RP11-98J23.2 YPEL4 KDM5B ASCC3 COPB2 AMOTL1 EXOC4 STXBP5 BBS12 FAM114A1 FBH1 HK1 ZNF627 HEATR5A PLXNA1 PANX1 TTC23
NTN3 ZSCAN23 ERCC6 BBS9 ZNF671 AF011889.5 RYK WIPI1 ZNF229 P4HA1 PJA1 LINC02693 ZBTB47 ELP1 AC009237.8 UBFD1 RPS3P2 INVS ZNF112 SURF4 FBN1 PMS2P3 SLC30A5 STAT2 TPST1
OR2C3 MBTPS1 ABCB6 FAT1 UGGT1 RBSN EXT1 TNKS TRAK2 ZNF491 RP11-486G15.1 COL5A2 PCDHGB5 ANKIB1 ANXA6 EXT2 RIMKLBP2 PRICKLE2 RP11-263K4.1 FKBP9 LAMB2 ATMIN CDH11 PLCD1 USP9X
MAP2K4 TRAPPC11 EARS2 SERPINH1 LAMC1 FLNA RP11-613M10.8 PCDHGB3 ATP8B2 DCTN1 KLHL11 ARHGAP35 HLCS ATP1B1P1 AC096949.1 AC004945.1 MARCKSL1P1 IFT140 THBS2 IFT70B PTPRS ZNF616 TAS1R3 LONP1 SLC12A4
RAB3GAP1 RP11-359B20.1 USP40 XPOT SHC3 IGF2R CLTCL1 MRC2 TBC1D19 PTCHD3P1 AC092835.2 PELI3 RTL1 SNX33 GCN1 MCC MAGED4B SNX25 MFAP3 PLEKHG6 SMG1P6 RP11-1070B7.3 ARMC9 ZNF607 HHIPL1
C3orf18 ENTPD7 BIVM-ERCC5 CARS2 NSFP1 RP11-317B17.4 HMCN1 P3H1 SUMF1 SEC31A PGM3 TRIO SBF1 IFNWP19 PDZRN3 GOSR2 DIP2C QRFP TIGD6 SLC34A3 TLN1 PKD1 RP11-46A10.6 SNAP47 TMX2P1
SETD7 SLC9A7 RP3-355L5.3 SEL1L PSD3 KRT18P31 PARG CAND1 ARHGEF40 H2BP1 MTCL1 CHD6 CCDC136 SLC35G6 SEC13 GJA1 GOPC VSIG8 RXFP4 PCDHGB1 CUL7 LRP1 ADCY9 MIB2 ADAMTS6
RP11-458D21.5 HECTD1 MTMR4 GLG1 ARHGEF25 PPFIA4 FKBP10 GPR176 RP11-467J12.3 ALDOC ANKRD61 AC003989.4 ZNF324B SLC2A10 ELP2 CYP2U1 GBE1 RP3-522J7.5 SOCS6 KLHL36 OBSL1 DHX40 MICAL2 CYP2T1P DBNL
COPB1 RP11-504G3.4 GRIA3 SOCS7 ZNF460 EIF2AK3 INTS4 NBR1 AC007312.3 CDK14 GTF3C1 CA15P1 NOTCH2 AC124312.1 NACC2 RP11-170N16.2 SLC25A43 ATP10D AC090094.1 VPS16 AC093616.4 NDUFA9P1 DZIP1L PRDX2P3 EVC2
RP11-212D19.5 GPC6 WDFY1 COL6A3 PHB1P12 DPYD TK2 RIMBP3 JMJD4 URB1 CTBP2P8 VIRMA RPN1 KATNIP TXLNA B3GNT9 ZSCAN29 RP11-12A20.4 KLHL9 TIGD2 ACO1 CUL4A MED23 TBC1D14 HEPH
KIRREL1 FBXO38 PPP1R3C TOMM70 P4HA2 USP32 PFKL TCAF1P1 ZKSCAN5 RETREG3 CDH2 FRMD6 SKIC3 GUSBP9 SMLR1 TRPC1 ARHGEF2 VWA8 ZNF772 DNAAF8 CPS1 HPS6 EMC1 ITM2BP1 DZIP1

Transcription factor: ZNF132 (zinc finger protein 132)
